# Diphosphosphotransferases (DPTF)

Organism: Drosophila melanogaster
Source: FlyBase gene groups

Members (2):
- CG14721 (uncharacterized protein)
- Prps (Phosphoribosyl pyrophosphate synthetase)

Identifier: FBgg0001258
Parent terms: subgroup of Phosphorus-containing group transferases (PCGTF)
